GO term: dorsal root ganglion development
Species: Gallus gallus
Database: Gene Ontology annotations
Description: The process whose specific outcome is the progression of a dorsal root ganglion over time, from its formation to the mature structure.
Identifier: GO:1990791
Synonyms: DRG development
Parent terms: is a ganglion development
Child terms with annotated genes: dorsal root ganglion morphogenesis (1)
Aspect: biological process
Evidence codes: IEA electronic annotation; IMP mutant phenotype

Genes annotated directly (5):
- CTNNB1 (catenin beta 1): involved in, IEA
- UNC5C (unc-5 netrin receptor C): involved in, IMP PMID:28483977
- P09206: involved in, IMP PMID:28483977
- POU4F2 (POU class 4 homeobox 2): involved in, IEA
- TUBB3 (tubulin, beta 3 class III): involved in, IEA

Further genes annotated to more specific terms (1):
- NRP2 (neuropilin 2)
